# photoreceptor outer segment membrane

Organism: Homo sapiens
Source: Harmonizome dataset COMPARTMENTS Text-mining Protein Localization Evidence Scores
Set type: cellular component
Association: protein-cellular component associations from automated text-mining of biomedical literature
Measurement: association by text-mining

The membrane surrounding the outer segment of a vertebrate photoreceptor. (Gene Ontology, GO_0042622)

Genes (18):
- GUCY2D (guanylate cyclase 2D, retinal)
- GUCA1B (guanylate cyclase activator 1B)
- RGS9 (regulator of G protein signaling 9)
- RCVRN (recoverin)
- RHO (rhodopsin)
- GUCY2C (guanylate cyclase 2C)
- NPR1 (natriuretic peptide receptor 1)
- MERTK (MER proto-oncogene, tyrosine kinase)
- GRK1 (G protein-coupled receptor kinase 1)
- ABCA4 (ATP binding cassette subfamily A member 4)
- AANAT (aralkylamine N-acetyltransferase)
- TPR (translocated promoter region, nuclear basket protein)
- TLR4 (toll like receptor 4)
- CRYAB (crystallin alpha B)
- CDK4 (cyclin dependent kinase 4)
- CDK5 (cyclin dependent kinase 5)
- GLUL (glutamate-ammonia ligase)
- CXCL8 (C-X-C motif chemokine ligand 8)
